# branched-chain amino acid metabolic process

Organism: Candida parapsilosis CDC317
Source: Gene Ontology annotations
Aspect: biological process
Evidence codes: IEA electronic annotation

The chemical reactions and pathways involving amino acids containing a branched carbon skeleton, comprising isoleucine, leucine and valine.

Genes annotated directly (2):
- BAT22 (Bat22p): acts upstream of or within, IEA
- BAT21 (branched-chain-amino-acid transaminase): acts upstream of or within, IEA

Further genes annotated to more specific terms (3):
ILV2, ILV3, LEU42

Identifier: GO:0009081
Synonyms: branched chain family amino acid metabolism
Parent terms: is a amino acid metabolic process; is a carboxylic acid metabolic process
Child terms with annotated genes: L-leucine metabolic process (3); branched-chain amino acid biosynthetic process (4)
